# regulation of cell proliferation involved in compound eye morphogenesis

Organism: Drosophila melanogaster
Source: Gene Ontology annotations
Aspect: biological process
Evidence codes: IDA direct assay; IEP expression pattern; IMP mutant phenotype

Any process that modulates the frequency, rate or extent of cell proliferation involved in compound eye morphogenesis.

Genes annotated directly (5):
- Dref (DNA replication-related element factor): involved in, IDA PMID:12408803
- Cul3 (Cullin 3): involved in, IMP PMID:17559828
- hh (hedgehog): involved in, IMP PMID:17559828
- Mlf (Myelodysplasia/myeloid leukemia factor): involved in, IEP PMID:12408803
- ci (cubitus interruptus): involved in, IMP PMID:17559828

Further genes annotated to more specific terms (3):
tsh, hth, mir-ban

Identifier: GO:2000495
Parent terms: is a regulation of cell population proliferation
Regulates: regulates cell proliferation involved in compound eye morphogenesis
Child terms with annotated genes: positive regulation of cell proliferation involved in compound eye morphogenesis (3)
